ICI 204,448 hydrochloride
Homo sapiens, Probes & Drugs

Targets (8):
- NPSR1 (neuropeptide S receptor 1): biochemical pActivity 4.5
- PMP22 (peripheral myelin protein 22): biochemical pActivity 4.02
- CHRM5 (cholinergic receptor muscarinic 5): biochemical pActivity 5.23
- AMPC: biochemical pActivity 5.3
- OPRK1 (opioid receptor kappa 1): agonist; biochemical pActivity 8.57
- OPRD1 (opioid receptor delta 1): biochemical pActivity 6.39
- OPRM1 (opioid receptor mu 1): biochemical pActivity 6.49
- MAPT (microtubule associated protein tau): biochemical pActivity 6.75
